# Ocular albinism ORPHA:284804

Organism: Homo sapiens
Source: Enrichr library Orphanet Augmented 2021
Set type: genes associated with a disease
Resource: http://www.orphadata.org/

Genes (101):
- PTOV1 (PTOV1 extended AT-hook containing adaptor protein)
- SH3GL1 (SH3 domain containing GRB2 like 1, endophilin A2)
- ABL1 (ABL proto-oncogene 1, non-receptor tyrosine kinase)
- MEGF8 (multiple EGF like domains 8)
- AP2A2 (adaptor related protein complex 2 subunit alpha 2)
- KHSRP (KH-type splicing regulatory protein)
- AP2A1 (adaptor related protein complex 2 subunit alpha 1)
- EDC4 (enhancer of mRNA decapping 4)
- WIZ (WIZ zinc finger)
- FOXK2 (forkhead box K2)
- GCN1 (GCN1 activator of EIF2AK4)
- ZNF768 (zinc finger protein 768)
- ACTN4 (actinin alpha 4)
- SUPT5H (SPT5 homolog, DSIF elongation factor subunit)
- FZR1 (fizzy and cell division cycle 20 related 1)
- DVL1 (dishevelled segment polarity protein 1)
- THOP1 (thimet oligopeptidase 1)
- ANKRD52 (ankyrin repeat domain 52)
- AP3D1 (adaptor related protein complex 3 subunit delta 1)
- MBD3 (methyl-CpG binding domain protein 3)
- ZDHHC8 (zDHHC palmitoyltransferase 8)
- RABL6 (RAB, member RAS oncogene family like 6)
- BTBD2 (BTB domain containing 2)
- SNRNP70 (small nuclear ribonucleoprotein U1 subunit 70)
- PRKCSH (PRKCSH beta subunit of glucosidase II)
- SETD1A (SET domain containing 1A, histone lysine methyltransferase)
- BAG6 (BAG cochaperone 6)
- CHERP (calcium homeostasis endoplasmic reticulum protein)
- HDLBP (high density lipoprotein binding protein)
- MYBBP1A (MYB binding protein 1a)
- POLRMT (RNA polymerase mitochondrial)
- CIZ1 (CDKN1A interacting zinc finger protein 1)
- INTS1 (integrator complex subunit 1)
- UPF1 (UPF1 RNA helicase and ATPase)
- ZNF598 (zinc finger protein 598, E3 ubiquitin ligase)
- SUPT6H (SPT6 homolog, histone chaperone and transcription elongation factor)
- ZNF512B (zinc finger protein 512B)
- ATP13A1 (ATPase 13A1)
- CLUH (CLUH binding protein of NUMT mRNA)
- ILF3 (interleukin enhancer binding factor 3)
- LONP1 (lon peptidase 1, mitochondrial)
- TNPO2 (transportin 2)
- GIT1 (GIT ArfGAP 1)
- HYOU1 (hypoxia up-regulated 1)
- TAOK2 (TAO kinase 2)
- RANBP3 (RAN binding protein 3)
- U2AF2 (U2 small nuclear RNA auxiliary factor 2)
- SCRIB (scribble planar cell polarity protein)
- PHRF1 (PHD and ring finger domains 1)
- UBA1 (ubiquitin like modifier activating enzyme 1)
- DVL3 (dishevelled segment polarity protein 3)
- STRN4 (striatin 4)
- HCFC1 (host cell factor C1)
- NACC1 (nucleus accumbens associated 1)
- LARP1 (La ribonucleoprotein 1, translational regulator)
- MLLT1 (MLLT1 super elongation complex subunit)
- EEF2 (eukaryotic translation elongation factor 2)
- MTA1 (metastasis associated 1)
- SMG5 (SMG5 nonsense mediated mRNA decay factor)
- REXO1 (RNA exonuclease 1 homolog)
- CEP131 (centrosomal protein 131)
- FASN (fatty acid synthase)
- EIF4G1 (eukaryotic translation initiation factor 4 gamma 1)
- NELFB (negative elongation factor complex member B)
- NCLN (nicalin)
- SBF1 (SET binding factor 1)
- GTF2F1 (general transcription factor IIF subunit 1)
- ZNF282 (zinc finger protein 282)
- SREBF2 (sterol regulatory element binding transcription factor 2)
- ZNF777 (zinc finger protein 777)
- ARFGAP1 (ARF GTPase activating protein 1)
- FBXL19 (F-box and leucine rich repeat protein 19)
- SPINDOC (spindlin interactor and repressor of chromatin binding)
- GTF3C1 (general transcription factor IIIC subunit 1)
- TMEM259 (transmembrane protein 259)
- PCNX3 (pecanex 3)
- PRRC2A (proline rich coiled-coil 2A)
- PRRC2B (proline rich coiled-coil 2B)
- HNRNPUL1 (heterogeneous nuclear ribonucleoprotein U like 1)
- SNAPC4 (small nuclear RNA activating complex polypeptide 4)
- SMARCA4 (SWI/SNF related BAF chromatin remodeling complex subunit ATPase 4)
- PRR12 (proline rich 12)
- KLC2 (kinesin light chain 2)
- SLC4A2 (solute carrier family 4 member 2)
- PTPN23 (protein tyrosine phosphatase non-receptor type 23)
- SCAF1 (SR-related CTD associated factor 1)
- VARS1 (valyl-tRNA synthetase 1)
- RNF40 (ring finger protein 40)
- TTLL12 (tubulin tyrosine ligase like 12)
- NSMF (NMDA receptor synaptonuclear signaling and neuronal migration factor)
- FOXP4 (forkhead box P4)
- AP1B1 (adaptor related protein complex 1 subunit beta 1)
- SYMPK (symplekin scaffold protein)
- ATAD3A (ATPase family AAA domain containing 3A)
- ZC3H7B (zinc finger CCCH-type containing 7B)
- PLXNA1 (plexin A1)
- DAZAP1 (DAZ associated protein 1)
- CPSF1 (cleavage and polyadenylation specific factor 1)
- PIP5K1C (phosphatidylinositol-4-phosphate 5-kinase type 1 gamma)
- LMNB2 (lamin B2)
- DOT1L (DOT1 like histone lysine methyltransferase)
